# atrial heart septal defect 1

Organism: Homo sapiens
Source: Alliance of Genome Resources disease annotations
Evidence codes: IEA electronic annotation

An atrial heart septal defect type 1 associated with variation in the region 5p.

Associated genes (2):
- CCN1 (cellular communication network factor 1): implicated via orthology, IEA based on Ccn1 (Mmu)
- NTF3 (neurotrophin 3): implicated via orthology, IEA based on Ntf3 (Mmu)

Identifier: DOID:0110106
Synonyms: ASD1; atrial septal defect 1
Parent terms: is a atrial heart septal defect
